Organism: Homo sapiens
Source: MSigDB 2026.2.Hs, GO biological process

Members (55):
- SHOC1 (shortage in chiasmata 1)
- TERB1 (telomere repeat binding bouquet formation protein 1)
- SYCE1 (synaptonemal complex central element protein 1)
- SYCE1L (synaptonemal complex central element protein 1 like)
- SKP1 (S-phase kinase associated protein 1)
- SGO1 (shugoshin 1)
- SYCP2 (synaptonemal complex protein 2)
- ZCWPW1 (zinc finger CW-type and PWWP domain containing 1)
- MAJIN (membrane anchored junction protein)
- M1AP (meiosis 1 associated protein)
- CCNB1IP1 (cyclin B1 interacting protein 1)
- BAG6 (BAG cochaperone 6)
- ZWINT (ZW10 interacting kinetochore protein)
- STAG3 (STAG3 cohesin complex component)
- SPIDR (scaffold protein involved in DNA repair)
- MND1 (meiotic nuclear divisions 1)
- SYCE2 (synaptonemal complex central element protein 2)
- TEX15 (testis expressed 15, meiosis and synapsis associated)
- PSMC3IP (PSMC3 interacting protein)
- SGO2 (shugoshin 2)
- MEI4 (meiotic double-stranded break formation protein 4)
- SYCP3 (synaptonemal complex protein 3)
- SPATA22 (spermatogenesis associated 22)
- TERB2 (telomere repeat binding bouquet formation protein 2)
- C14orf39 (chromosome 14 open reading frame 39)
- SYCE3 (synaptonemal complex central element protein 3)
- PRDM9 (PR/SET domain 9)
- ANKRD31 (ankyrin repeat domain 31)
- FANCD2 (FA complementation group D2)
- FBXO47 (F-box protein 47)
- TEX11 (testis expressed 11)
- P3H4 (prolyl 3-hydroxylase family member 4 (inactive))
- TEX12 (testis expressed 12)
- DMC1 (DNA meiotic recombinase 1)
- IHO1 (interactor of HORMAD1 1)
- PTTG1 (PTTG1 regulator of sister chromatid separation, securin)
- MSH5 (mutS homolog 5)
- HORMAD1 (HORMA domain containing 1)
- HORMAD2 (HORMA domain containing 2)
- MEIOC (meiosis specific with coiled-coil domain)
- C1orf146 (chromosome 1 open reading frame 146)
- MEIKIN (meiotic kinetochore factor)
- SIRT7 (sirtuin 7)
- REDIC1 (regulator of DNA class I crossover intermediates 1)
- SUN1 (Sad1 and UNC84 domain containing 1)
- TRIP13 (thyroid hormone receptor interactor 13)
- RNF212B (ring finger protein 212B)
- PTTG2 (pituitary tumor-transforming 2)
- PTTG3P (pituitary tumor-transforming 3, pseudogene)
- MEIOB (meiosis specific with OB-fold)
- C9orf78 (chromosome 9 open reading frame 78)
- RNF212 (ring finger protein 212)
- KASH5 (KASH domain containing 5)
- FMN2 (formin 2)
- SYCP1 (synaptonemal complex protein 1)

Set: GOBP_HOMOLOGOUS_CHROMOSOME_SEGREGATION
homologous chromosome segregation
Exact source: GO:0045143
